Gene list: GOMF_DEOXYNUCLEOSIDE_PHOSPHATE_KINASE_ACTIVITY_ATP_AS_PHOSPHATE_DONOR
Species: Homo sapiens
Database: MSigDB 2026.2.Hs, GO molecular function
Description: deoxynucleoside phosphate kinase activity, ATP as phosphate donor
Exact source: GO:0047507

Members (8):
AK7, AK1, CMPK2, AK4, AK8, CMPK1, DTYMK, AK9
